Organism: Drosophila melanogaster
Source: Gene Ontology annotations
Aspect: biological process
Evidence codes: IBA biological aspect of ancestor; IGI genetic interaction; IMP mutant phenotype

Genes annotated directly (14):
- Dscam1 (Down syndrome cell adhesion molecule 1): involved in, IMP PMID:27618756
- egr (eiger): acts upstream of, IMP PMID:23726905
- ena (enabled): involved in, IMP PMID:21045209
- Fhos (Formin homology 2 domain containing): involved in, IMP PMID:24553290
- fra (frazzled): involved in, IMP PMID:27618756
- Pvf1 (PDGF- and VEGF-related factor 1): involved in, IMP PMID:17462868; IBA
- Pvf2 (PDGF- and VEGF-related factor 2): involved in, IMP PMID:17462868
- Pvf3 (PDGF- and VEGF-related factor 3): involved in, IMP PMID:17462868
- Pvr (PDGF- and VEGF-receptor related): involved in, IMP PMID:17462868
- robo1 (roundabout 1): involved in, IMP PMID:27618756
- robo2 (roundabout 2): involved in, IMP PMID:27618756
- sli (slit): involved in, IMP PMID:27618756
- Uev1A (Ubiquitin-conjugating enzyme variant 1A): acts upstream of, IGI with egr PMID:23726905
- unc-5 (unc-5): involved in, IMP PMID:27618756

Genes annotated directly: involved in, IBA (5):
- Sema5c (Semaphorin 5c)
- Sema2a (Semaphorin 2a)
- Sema2b (Semaphorin 2b)
- Sema1a (Semaphorin 1a)
- Sema1b (Semaphorin 1b)

Further genes annotated to more specific terms (42):
- Akt (Akt kinase)
- Ama (Amalgam)
- aop (anterior open)
- bsk (basket)
- Catsup (Catecholamines up)
- Cbl (Cbl proto-oncogene)
- CG33111 (uncharacterized protein)
- chico (chico)
- Diap1 (Death-associated inhibitor of apoptosis 1)
- Egfr (Epidermal growth factor receptor)
- Gli (Gliotactin)
- grk (gurken)
- hep (hemipterous)
- Hrb27C (Heterogeneous nuclear ribonucleoprotein at 27C)
- Hrs (Hepatocyte growth factor regulated tyrosine kinase substrate)
- htl (heartless)
- InR (Insulin-like receptor)
- kay (kayak)
- kis (kismet)
- Krn (Keren)
- kuz (kuzbanian)
- mbc (myoblast city)
- Orc3 (Origin recognition complex subunit 3)
- par-1 (par-1)
- Pi3K92E (Phosphatidylinositol 3-kinase 92E)
- puc (puckered)
- Rac1 (Rac1)
- Rme-8 (Receptor mediated endocytosis 8)
- shg (shotgun)
- sl (small wing)
- slbo (slow border cells)
- slmb (supernumerary limbs)
- spi (spitz)
- spri (sprint)
- sqh (spaghetti squash)
- tai (taiman)
- ths (thisbe)
- Tie (Tie-like receptor tyrosine kinase)
- ttk (tramtrack)
- vir (virilizer)
- vn (vein)
- zip (zipper)

GO term: positive regulation of cell migration
Any process that activates or increases the frequency, rate or extent of cell migration.
Identifier: GO:0030335
Synonyms: up regulation of cell migration; up-regulation of cell migration; upregulation of cell migration
Parent terms: is a regulation of cell migration; is a positive regulation of cell motility
Regulates: positively regulates cell migration
Child terms with annotated genes: positive regulation of endothelial cell migration (1); positive regulation of epithelial cell migration (40); positive regulation of glial cell migration (3); positive regulation of neuron migration (1)
